# pyruvate fermentation to lactate

Organism: Mus musculus
Source: MouseCyc, ConsensusPathDB

Genes (4):
Ldha, Ldhb, Ldhal6b, Ldhc
